Gene list: 19318580-Table1
Species: Homo sapiens
Database: Harmonizome dataset GeneSigDB Published Gene Signatures
Study: PMID:19318580
Link: http://genesigdb.org/genesigdb/signaturedetail.jsp?signatureId=19318580-Table1
Set type: PubMedID
Association: gene-PubMedID associations by PubMedID of publication reporting gene signature
Measurement: association by data aggregation

Genes (24):
MAF, C3, CSF1, RUNX1, CTTN, AKT1, TIMP3, KPNB1, GLI3, FUS, CEBPB, AFF3, NET1, HGF, MDM2, ACTB, MMP9, ARAF, SERPINE1, NR4A2, KLF6, CFLAR, GADD45B, SOX9
